# ubiquitin-dependent protein catabolic process

Organism: Candida albicans SC5314
Source: Gene Ontology annotations
Aspect: biological process
Evidence codes: IBA biological aspect of ancestor; IEA electronic annotation; IGI genetic interaction; IMP mutant phenotype; ISS sequence or structural similarity

The chemical reactions and pathways resulting in the breakdown of a protein or peptide by hydrolysis of its peptide bonds, initiated by the covalent attachment of a ubiquitin group, or multiple ubiquitin groups, to the protein.

Genes annotated directly (10):
- CAALFM_C306810WA (anaphase promoting complex subunit 2): acts upstream of or within, IEA
- CDC4 (SCF ubiquitin ligase complex subunit): acts upstream of or within, IGI with SGD:S000001885 PMID:15814839
- CDC48 (AAA family ATPase): acts upstream of or within, IEA
- PRE10 (proteasome core particle subunit alpha 7): acts upstream of or within, ISS PMID:10700377
- PRE5 (proteasome core particle subunit alpha 6): acts upstream of or within, ISS PMID:10700377
- PRE9 (proteasome core particle subunit alpha 3): acts upstream of or within, ISS PMID:10700377
- PUP2 (proteasome core particle subunit alpha 5): acts upstream of or within, ISS PMID:10700377
- RTT101 (cullin): acts upstream of or within, IEA
- UBC4 (E2 ubiquitin-conjugating protein): acts upstream of or within, IEA | involved in, IBA
- UBP8: acts upstream of or within, IMP PMID:33010070

Genes annotated directly: involved in, IBA (27):
CAALFM_C302410CA, MUB1, CUE5, CAALFM_CR08650CA, CAALFM_CR10610CA, UBC8, RSP5, RPN3, CAALFM_C114170WA, TOM1, ELC1, CAALFM_C401290WA, UBC7, RPN9, HRD1, CAALFM_C304260WA, CAALFM_C601620WA, NPL4, CAALFM_CR05540CA, ATS1, CAALFM_C400500WA, HRT1, RPN6, CAALFM_C304790WA, UBA1,
CAALFM_C600260WA, CAALFM_C210670WA

Further genes annotated to more specific terms (94):
CAALFM_C400470CA CAALFM_C304870WA PRE1 CDH1 CAALFM_C207610CA RPN8 RPN12 CAALFM_CR00370WA SCL1 VPS27 CAALFM_C402960WA RAD7 CAALFM_C106200WA VPS22 PRE2 VPS28 CAALFM_CR05980WA HSE1 RPN4 CAALFM_C206120CA CSU57 VPS24 CDC23 CAALFM_C109840CA PUP1
SKP1 CAALFM_C703240WA APC1 TIP120 VPS20 CAALFM_C305850WA CAALFM_C107220WA SNF7 CAALFM_C104960CA RAD6 PRE4 RPT2 UBC15 CAALFM_C500060CA GGA2 VPS36 VPS2 PRE3 CAALFM_C401470WA VPS4 RAD23 YUH2 CAALFM_C101300WA FGR51 PR26
CDC20 PRE8 RPN11 CAALFM_C402920WA RPN2 DOA10 CDC53 CAALFM_C405340WA CAALFM_C404750WA CDC34 CAALFM_CR09750CA RPT5 CAALFM_C107390WA AMN1 GRR1 RPT1 UBP6 CAALFM_C604470CA RPN10 CAALFM_C302770CA CAALFM_C104560WA DOA1 CAALFM_CR01170WA CAALFM_CR03560WA CAALFM_C306560WA
CDC27 CAALFM_C502450WA CAALFM_C600170CA CAALFM_C703140WA RPN7 RPT6 SHP1 CAALFM_C405220CA CAALFM_C300940WA CAALFM_C602300CA CAALFM_CR01820WA RPT4 PRE6 RPN1 CAALFM_C405250WA BRO1 CAALFM_C604050WA UBR1 CAALFM_C300380CA

Identifier: GO:0006511
Synonyms: ubiquitin-dependent protein breakdown; ubiquitin-dependent protein catabolism; ubiquitin-dependent protein degradation; ubiquitin-dependent proteolysis
Parent terms: is a modification-dependent protein catabolic process
Child terms with annotated genes: proteasome-mediated ubiquitin-dependent protein catabolic process (87); ubiquitin-dependent protein catabolic process via the multivesicular body sorting pathway (14)
